Vinyl Chloride
Homo sapiens, Harmonizome dataset CTD Gene-Chemical Interactions

Link: http://ctdbase.org/detail.go?type=chem&acc=D014752
Set type: chemical
Association: gene-chemical associations by manual literature curation
Measurement: association by literature curation

Genes (18):
XRCC3, PTHLH, CYP2E1, XPA, XPC, ERCC2, TOP2A, GSTP1, ALDH2, TP53, XRCC2, ALDH3A1, MGMT, GSTT1, GSTM1, XRCC1, ADH1B, KRAS
